# blood vessel endothelial cell delamination

Organism: Gallus gallus
Source: Gene Ontology annotations
Aspect: biological process
Evidence codes: IEA electronic annotation

The process of negative regulation of cell adhesion that results in blood vessel endothelial cells splitting off from an existing endothelial sheet.

Genes annotated directly (1):
- TRPV4 (transient receptor potential cation channel subfamily V member 4): involved in, IEA

Identifier: GO:0097497
Parent terms: is a delamination
